egg coat
Xenopus laevis, Gene Ontology annotations

A specialized extracellular matrix that surrounds the plasma membrane of the ovum of animals. The egg coat provides structural support and can play an essential role in oogenesis, fertilization and early development.

Identifier: GO:0035805
Parent terms: is a specialized extracellular matrix
Aspect: cellular component
Evidence codes: IEA electronic annotation

Genes annotated directly (3):
- zp2.L (zzona pellucida glycoprotein 2 L homeolog): located in, IEA
- zp4.L (zona pellucida glycoprotein 4 L homeolog): located in, IEA
- zp4.S (zona pellucida glycoprotein 4 S homeolog): located in, IEA
